Kcnmb2
Mus musculus, miEAA, miRTarBase mature

microRNAs (2):
mmu-miR-335-3p, mmu-miR-374c-5p
